Organism: Xenopus tropicalis
Source: Alliance of Genome Resources disease annotations
Evidence codes: IEA electronic annotation

Associated genes (1):
- tmem43 (transmembrane protein 43): implicated via orthology, IEA based on TMEM43 (Hsa)

Disease: autosomal dominant Emery-Dreifuss muscular dystrophy 7
An Emery-Dreifuss muscular dystrophy that has material basis in an autosomal dominant mutation of the TMEM43 gene on chromosome 3p25.1.
Identifier: DOID:0070252
Synonyms: EDMD7; Emery-Dreifuss muscular dystrophy 7, AD
Parent terms: is a autosomal dominant disease; is a Emery-Dreifuss muscular dystrophy
